GO term: cytoskeletal protein-membrane anchor activity
Species: Macaca mulatta
Database: Gene Ontology annotations
Description: The binding activity of a molecule that brings together a cytoskeletal protein or protein complex and a plasma membrane lipid or membrane-associated protein, in order to maintain the localization of the cytoskeleton at a specific cortical membrane location.
Identifier: GO:0106006
Synonyms: cytoskeletal protein to membrane recruiting activity
Parent terms: is a cytoskeletal adaptor activity; is a protein-membrane adaptor activity
Aspect: molecular function
Evidence codes: IBA biological aspect of ancestor; IEA electronic annotation

Genes annotated directly (7):
- ACTR1A (actin related protein 1A): contributes to, IBA
- ACTR1B (actin related protein 1B): contributes to, IBA
- DCTN2 (dynactin subunit 2): contributes to, IBA
- HIP1 (huntingtin interacting protein 1): enables, IBA
- HIP1R (huntingtin interacting protein 1 related): enables, IBA
- JUP (junction plakoglobin): enables, IEA
- PALM (paralemmin): enables, IEA; IBA
